Organism: Homo sapiens
Source: ChEA3 tissue library, muscle
Content: genes co-expressed with the factor in samples of this tissue

Co-expressed genes (300):
PLEKHF1, ZBTB7A, NFIX, TBC1D17, TOB2, ZNF865, ZNF579, HSPB6, ZNF358, NR1H2, TLE1, SLC25A28, SLC43A1, ZNF524, UBALD2, MAP2K2, FBXW5, PLCD3, MAP2K7, MAF1, DVL1, PDE4A, PNPLA2, CTDNEP1, D2HGDH,
SPSB3, TBX1, NHERF2, SOX18, SLC2A4RG, FAM50B, MID1IP1, MYPOP, HEXD, ANKRD35, CBX7, MN1, NFIC, ATP5F1D, KLF15, FBXO31, AKIRIN2, NFATC1, AKT1S1, YPEL3, MOB2, SELENBP1, SPATA2, CPTP, ABTB1,
TNFSF12, TOLLIP, COX6A2, STK11, LRP3, ZNF784, KEAP1, SCN1B, MAOB, ELL, DYRK1B, LBX1, USF2, MACROD1, PRICKLE3, RXRA, MAP3K10, CMBL, PPP1R1A, RGMA, MED25, ALDH2, SLC66A2, DEXI, MIB2,
CARM1, ARX, UNKL, FXYD1, CRAT, TMEM52, SLC48A1, OSBPL1A, DHPS, TMEM150A, ULK1, AGPAT3, RNF114, EIF4EBP3, VPS4A, ARL2, TRIM7, GAMT, SSU72, FASTK, TMEM143, TMEM204, SHARPIN, IRF2BP1, TOB1,
REX1BD, UCKL1, FBRSL1, MKNK2, GYPC, ACADS, POU6F1, SH2B2, NAPA, ASB10, TRIP10, CUEDC1, CHRNA10, BCL6, SLC1A7, EPHX1, IMPA2, KBTBD13, MAP2K5, CACNG6, MRPS24, RSAD1, ANKRD23, MBP, CDNF,
RASA4, TCF15, CNKSR1, ZNRF1, TESK1, NLRX1, UBE2B, PITX3, KANK3, ZNF703, ECH1, MEF2D, CTF1, DECR2, FHL3, CTSF, RP11-730A19.9, HOXA4, ANKRD9, UBAC1, ZNF575, ISCU, SLC27A1, VEGFD, FAM89B,
LDHD, ENDOG, RILP, HSF1, TEF, RASA4B, ZNF787, ARRDC2, ADSS1, VEGFB, TOM1, ACADVL, PLEKHM2, SEMA6C, EEPD1, MLXIPL, FOXO4, STBD1, HOXA3, NATD1, ZER1, CLEC14A, LRRC20, PTGDR2, UBE2QL1,
THAP7, EIF3G, NPRL3, HSF4, PERM1, FHOD1, WDTC1, ASB16, TMOD4, MYLK2, PLPP7, PRSS56, GID4, KLHL38, PREB, CAMTA2, NOL3, RAMP1, ECHDC3, UBE2D1, C15orf61, PWWP2B, SIX1, BCL7B, TLE5,
PABPC4, DUSP26, RASL12, RPL3L, JPH1, MRPL38, SPR, PHYH, MESP1, CIMAP1B, CENPB, SEMA4D, IL17D, KLHL21, DBNDD2, EMC6, ARAF, GTPBP6, TFEB, EIF4E3, TPRG1L, UBL7, UBXN1, PCIF1, METTL25B,
DMTN, NEURL1, DHRS12, SYNPO, EXOC3, MOB3C, GPT, PPP1R27, NKAIN1, HECTD3, HIBADH, S100A1, MAP1LC3A, NPEPL1, CYP27A1, KCNA7, MAFB, JSRP1, PPM1J, KLHL26, MOCS1, PSMF1, CTBP1, RORC, DENND4B,
CIMAP1D, VSIG10, C16orf86, RTN2, RGCC, LSM10, TADA2B, DYNLL2, PLIN5, ZHX2, POLL, UBALD1, DNASE1L1, UBE2R2, GDF1, DNAJB6, ZNF341, ZBTB47, FBXO6, PEX5, IPO13, CA4, LRRC14B, NXN, EPS15L1,
CDK11B, ADHFE1, DGKZ, FUZ, SAP30L, CLYBL, USP2, HEBP2, RNF157, MLXIP, PROB1, TMEM233, SYPL2, ADAMTSL5, ILRUN, EPN1, PLA2G4F, SIRT3, STIM1, P2RY2, SMPDL3A, DNAJC4, ALKBH7, UBE2G1, SESN1

Transcription factor: CEBPB (CCAAT enhancer binding protein beta)
